# 7S RNA binding

Organism: Pseudomonas aeruginosa PAO1
Source: Gene Ontology annotations
Aspect: molecular function
Evidence codes: IEA electronic annotation

Binding to a 7S RNA, the RNA component of the signal recognition particle (SRP).

Genes annotated directly (1):
- ffh (signal recognition particle protein Ffh): enables, IEA

Identifier: GO:0008312
Parent terms: is a RNA binding
